Organism: Mus musculus
Source: Gene Ontology annotations
Aspect: biological process
Evidence codes: IBA biological aspect of ancestor; IEA electronic annotation; IMP mutant phenotype; ISO sequence orthology

Genes annotated directly (2):
- Myd88 (myeloid differentiation primary response gene 88): acts upstream of or within, IMP PMID:25084278
- Rac2 (Rac family small GTPase 2): involved in, IBA; IEA; ISO

Further genes annotated to more specific terms (51):
- Adam8 (a disintegrin and metallopeptidase domain 8)
- Bst1 (bone marrow stromal cell antigen 1)
- C1qbp (complement component 1, q subcomponent binding protein)
- C3ar1 (complement component 3a receptor 1)
- C5ar1 (complement component 5a receptor 1)
- C5ar2 (complement component 5a receptor 2)
- Camk1d (calcium/calmodulin-dependent protein kinase ID)
- Ccl19 (C-C motif chemokine ligand 19)
- Ccl21a (C-C motif chemokine ligand 21 (serine))
- Ccl21b (C-C motif chemokine ligand 21B (leucine))
- Ccr7 (C-C motif chemokine receptor 7)
- Cd74 (CD74 antigen (invariant polypeptide of major histocompatibility complex, class II antigen-associated))
- Cd99 (CD99 antigen)
- Cd99l2 (CD99 antigen-like 2)
- Cxcr2 (C-X-C motif chemokine receptor 2)
- Dapk2 (death-associated protein kinase 2)
- Dnm1l (dynamin 1-like)
- Dpp4 (dipeptidylpeptidase 4)
- Dysf (dysferlin)
- Edn1 (endothelin 1)
- Ednra (endothelin receptor type A)
- Fut4 (fucosyltransferase 4)
- Fut7 (fucosyltransferase 7)
- Il1a (interleukin 1 alpha)
- Il1b (interleukin 1 beta)
- Il1r1 (interleukin 1 receptor, type I)
- Il23a (interleukin 23, alpha subunit p19)
- Jam3 (junction adhesion molecule 3)
- Lbp (lipopolysaccharide binding protein)
- Mcu (mitochondrial calcium uniporter)
- Mdk (midkine)
- Mospd2 (motile sperm domain containing 2)
- Mpp1 (membrane protein, palmitoylated)
- Mrgprb2 (MAS-related GPR, member B2)
- Myo1f (myosin IF)
- Nckap1l (NCK associated protein 1 like)
- Nod2 (nucleotide-binding oligomerization domain containing 2)
- Pawr (pro-apoptotic WT1 regulator)
- Perp (PERP, TP53 apoptosis effector)
- Ptger3 (prostaglandin E receptor 3 (subtype EP3))
- Ptger4 (prostaglandin E receptor 4 (subtype EP4))
- Rac1 (Rac family small GTPase 1)
- Ripor2 (RHO family interacting cell polarization regulator 2)
- Rtn4 (reticulon 4)
- Sell (selectin, lymphocyte)
- Slamf8 (SLAM family member 8)
- Slit2 (slit guidance ligand 2)
- Thbs4 (thrombospondin 4)
- Tirap (toll-interleukin 1 receptor (TIR) domain-containing adaptor protein)
- Tnfaip6 (tumor necrosis factor alpha induced protein 6)
- Xcl1 (chemokine (C motif) ligand 1)

GO term: regulation of neutrophil migration
Any process that modulates the frequency, rate or extent of neutrophil migration.
Identifier: GO:1902622
Parent terms: is a regulation of leukocyte migration
Regulates: regulates neutrophil migration
Child terms with annotated genes: regulation of neutrophil chemotaxis (39); negative regulation of neutrophil migration (5); positive regulation of neutrophil migration (43); regulation of neutrophil extravasation (10)
